Gene set: Subacute sclerosing panencephalitis
Species: Homo sapiens
Database: Enrichr library Rare Diseases AutoRIF Gene Lists
Set type: genes associated with a disease
Resource: https://amp.pharm.mssm.edu/geneshot/

Genes (144):
ABR ACE ADARB1 AFP AGA AIF1 ALK ANG APOE APP ATR BAD BCR BOLL BSG BTLA C2 C3 C4A C4B C4B_2 C5 C6 C9 C9orf72
CA1 CA2 CA3 CAD CAPS CASP3 CAST CCL2 CCL5 CD14 CD163 CD19 CD2 CD28 CD33 CD38 CD4 CD46 CD68 CD80 CD86 CD9 CPE CRYAB CTLA4
CXCL10 CXCL8 ECD EPCAM EPM2A F2 GCG GFAP GNLY GRP GZMB HDAC6 HEXA HLA-A HLA-B HMOX1 HP ICAM1 IDE IFNG IL10 IL12B IL12RB1 IL17A IL17C
IL17F IL18 IL2 IL4 INA INS INVS IRF1 KIT KLRC2 LIF LUM MAG MAL MAPT MARCO MBP MIF MKI67 MOG MOK MSC MX1 MYT1 NAV1
NIN NMS NODAL NPS NRM PAM PDCD1 PGM3 PIP PML POLE POMC PRKN PSD PTPN6 RAG2 RAN RANBP2 RIDA RIGI SCN1A SELL SIGLEC1 SLAMF1 SMS
SNCA SNRPF SNRPN SRC SRI STAM SYK TF TG TLR2 TLR3 TLR4 TNF TNFRSF11A TREM1 TREM2 TTL TYROBP VIM
